gga-miR-1664-3p
Gallus gallus, miRDB v6.0

Method: targets predicted by MirTarget, scored from 50 to 100; a score above 80 is most likely real

Predicted targets, score 80 to 90 (63):
- ABCB5 (ATP binding cassette subfamily B member 5)
- ACTN1 (actinin, alpha 1)
- ADCY7 (adenylate cyclase 7)
- ARHGEF5 (Rho guanine nucleotide exchange factor 5)
- ASAH1 (N-acylsphingosine amidohydrolase (acid ceramidase) 1)
- AXIN1 (axin 1)
- BTG1 (BTG anti-proliferation factor 1)
- CARD8 (caspase recruitment domain family, member 8)
- CARS (cysteinyl-tRNA synthetase)
- CD200R1B (CD200 receptor 1B)
- CD274 (CD274 molecule)
- CD47 (CD47 molecule)
- CDK8 (cyclin dependent kinase 8)
- CFAP221 (cilia and flagella associated protein 221)
- CLCN1 (chloride voltage-gated channel 1)
- CMTR2 (cap methyltransferase 2)
- DSCR3 (DSCR3 arrestin fold containing)
- EPHA4 (EPH receptor A4)
- FAM129A (family with sequence similarity 129 member A)
- FAM151BL (family with sequence similarity 151 member B)
- FGD3 (FYVE, RhoGEF and PH domain containing 3)
- GALNT3 (polypeptide N-acetylgalactosaminyltransferase 3)
- GDA (guanine deaminase)
- GPR146 (G protein-coupled receptor 146)
- GRSF1 (G-rich RNA sequence binding factor 1)
- GYPC (glycophorin C)
- HECTD2 (HECT domain E3 ubiquitin protein ligase 2)
- HLCS (holocarboxylase synthetase)
- HUS1 (HUS1 checkpoint clamp component)
- KATNAL1 (katanin catalytic subunit A1 like 1)
- KBTBD3 (kelch repeat and BTB domain containing 3)
- LOC101747367 (uricase-like)
- LOC418423 (uncharacterized LOC418423)
- LRRC73 (leucine rich repeat containing 73)
- MAGI2 (membrane associated guanylate kinase, WW and PDZ domain containing 2)
- MARVELD2 (MARVEL domain containing 2)
- MAU2 (MAU2 sister chromatid cohesion factor)
- MDH1B (malate dehydrogenase 1B)
- MGME1 (mitochondrial genome maintenance exonuclease 1)
- MIS18A (MIS18 kinetochore protein A)
- MYO7B (myosin VIIB)
- NNT (nicotinamide nucleotide transhydrogenase)
- NT5C3A (5'-nucleotidase, cytosolic IIIA)
- PPP2R3B (protein phosphatase 2 regulatory subunit B''beta)
- RAD51B (RAD51 paralog B)
- RAP1A (RAP1A, member of RAS oncogene family)
- RBM47 (RNA binding motif protein 47)
- RNF150 (ring finger protein 150)
- SEPSECS (Sep (O-phosphoserine) tRNA:Sec (selenocysteine) tRNA synthase)
- SHROOM2 (shroom family member 2)
- SLC1A7 (solute carrier family 1 member 7)
- SLF1 (SMC5-SMC6 complex localization factor 1)
- SMIM5 (small integral membrane protein 5)
- SPAG6 (sperm associated antigen 6)
- SRSF1 (serine and arginine rich splicing factor 1)
- TAOK3 (TAO kinase 3)
- TMEM119 (transmembrane protein 119)
- USP40 (ubiquitin specific peptidase 40)
- VDAC3 (voltage dependent anion channel 3)
- WDR35 (WD repeat domain 35)
- WDR47 (WD repeat domain 47)
- ZNF385D (zinc finger protein 385D)
- ZNF608 (zinc finger protein 608)

Predicted targets, score 90 to 100 (26):
- ARF1 (ADP ribosylation factor 1)
- CCSER1 (coiled-coil serine rich protein 1)
- CD2 (CD2 molecule)
- CDK17 (cyclin dependent kinase 17)
- CRYZ (crystallin zeta)
- DNAJC6 (DnaJ heat shock protein family (Hsp40) member C6)
- EMC6 (ER membrane protein complex subunit 6)
- GEMIN2 (gem nuclear organelle associated protein 2)
- HSPA12A (heat shock protein family A (Hsp70) member 12A)
- KDM5A (lysine (K)-specific demethylase 5A)
- KERA (keratocan)
- KLF7 (Kruppel like factor 7)
- KMT5B (lysine methyltransferase 5B)
- LOC415662 (C-factor-like)
- MTX3 (metaxin 3)
- PARP4 (poly(ADP-ribose) polymerase family member 4)
- PLCL1 (phospholipase C like 1)
- RAB14 (RAB14, member RAS oncogene family)
- SH3BP5 (SH3 domain binding protein 5)
- SH3KBP1 (SH3 domain containing kinase binding protein 1)
- SLC25A24 (solute carrier family 25 member 24)
- SLC6A6 (solute carrier family 6 member 6)
- SMURF2 (SMAD specific E3 ubiquitin protein ligase 2)
- TMEM169 (transmembrane protein 169)
- TSC22D2 (TSC22 domain family member 2)
- ZFHX4 (zinc finger homeobox 4)

Transcript models since retired from RefSeq, score 80 or more (59):
XM_015293097, XM_004936108, XM_015277887, XM_015286426, XM_015277314, XM_015302540, XM_015284909, XM_015276814, XM_015286429, XM_003641316, XM_015286430, XM_015281273, XM_015283699, XM_422773, XM_015294037, XM_015294137, XM_416948, XM_015277554, XM_419232, XM_015277316, XM_015289072, XM_415943, XM_004949695, XM_015277890, XM_015290307,
XM_015277555, XM_015281271, XM_015277891, XM_015279206, XM_015286424, XM_015286432, XM_015294155, XM_004939917, XM_015286585, XM_004942276, XM_004942641, XM_015277315, XM_015302418, XM_015286425, XM_015295193, XM_015289068, XM_015301454, XM_015302422, XM_015286428, XM_015294156, XM_004937759, XM_015286431, XM_015302414, XM_015276816, XM_015296439,
XM_015281859, XM_015283863, XM_015283467, XM_015293090, XM_015281270, XM_003641244, XM_015292406, XM_004936109, XM_015302424
